Organism: Homo sapiens
Source: Human Phenotype Ontology gene annotations

Genes with this phenotype in their diseases (1):
- TTR (transthyretin): amyloidosis, hereditary systemic 1 (OMIM:105210)

Phenotype: Amyloid deposition in the vitreous humor
Deposition of hyaline extracellular material (amyloid) into the vitreous humor, which can manifest as vitreous opacities and reduced visual acuity.
Identifier: HP:0007841
Synonyms: Amyloid deposition in the vitreous humour; Vitreous amyloid deposits
Parent terms: is a Abnormal vitreous humor morphology; is a Amyloid deposition by anatomical site
